MIA3
Homo sapiens, Harmonizome dataset Pathway Commons Protein-Protein Interactions

melanoma inhibitory activity family, member 3.  (NCBI Entrez Gene Database, 375056)

Link: http://www.ncbi.nlm.nih.gov/gene/375056
Set type: interacting protein
Association: protein-protein associations from low-throughput or high-throughput protein-protein interaction data
Measurement: association by data aggregation

Genes (80):
SEC16A, TANC2, ENTR1, CEP192, AMER1, BAG5, WWOX, SNTB1, UNK, ALMS1, TRIM37, MPDZ, SIPA1L1, CPEB4, CCDC138, STK4, SIPA1L3, KIRREL1, ALG13, KIFBP, PPFIBP1, PPFIA1, TNRC6A, NINL, APC,
MICOS10, LZTS2, CTNNB1, RASAL2, KIAA0753, CCDC88C, FUBP3, BAG2, NOTCH1, IGF2BP2, PUM1, PCM1, ANAPC1, EIF4ENIF1, HDAC6, CNTROB, NOTCH2, OFD1, ANAPC5, AMOT, NYNRIN, GLMN, SAV1, CCDC77, TNRC6B,
COL7A1, PHLDB2, TUBGCP2, CEP89, KIF7, ERC1, PKP4, UTRN, HELZ, UBC, PALS1, USP54, PTPN14, PARD3, SNTB2, STXBP4, STK3, AMOTL2, CEP72, LATS2, PATJ, CACNA1A, TRIM27, CEP85, MPHOSPH9,
PIBF1, TCHP, NUP160, AMOTL1, CEP295
